chromo shadow domain binding
Homo sapiens, Gene Ontology annotations

Binding to a chromo shadow domain, a protein domain that is distantly related, and found in association with, the chromo domain.

Identifier: GO:0070087
Synonyms: chromoshadow domain binding
Parent terms: is a protein domain specific binding
Aspect: molecular function
Evidence codes: IPI physical interaction

Genes annotated directly (6):
- ATRX (ATRX chromatin remodeler): enables, IPI with CBX5 PMID:15882967
- CHAF1A (chromatin assembly factor 1 subunit A): enables, IPI with CBX5 PMID:15882967
- LBR (lamin B receptor): enables, IPI with CBX5 PMID:15882967
- NIPBL (NIPBL cohesin loading factor): enables, IPI with CBX5 PMID:15882967
- SP100 (SP100 nuclear body protein): enables, IPI with CBX5 PMID:15882967; IPI with CBX5 PMID:9636147; IPI with CBX3 PMID:9636147
- TRIM28 (tripartite motif containing 28): enables, IPI with CBX5 PMID:15882967
